# regulation of behavioral fear response

Organism: Bos taurus
Source: Gene Ontology annotations
Aspect: biological process
Evidence codes: IEA electronic annotation

Any process that modulates the frequency, rate or extent of behavioral fear response.

Genes annotated directly (1):
- APOE (apolipoprotein E): involved in, IEA

Further genes annotated to more specific terms (4):
- DRD2 (dopamine receptor D2)
- GRP (gastrin releasing peptide)
- GRPR (gastrin releasing peptide receptor)
- MEF2C (myocyte enhancer factor 2C)

Identifier: GO:2000822
Synonyms: regulation of behavioural fear response
Parent terms: is a regulation of defense response; is a regulation of behavior; is a regulation of fear response
Regulates: regulates behavioral fear response
Child terms with annotated genes: positive regulation of behavioral fear response (4)
